Disease: Motor Neuron Disease, Upper
Species: Homo sapiens
Database: DisGeNET, curated associations
UMLS: C0521659
Class: Disease or Syndrome

Associated genes (4):
- SOD1 (superoxide dismutase 1): score 0.30; CTD; 1 papers
- VIM (vimentin): score 0.30; CTD; 1 papers
- PNPLA6 (patatin like domain 6, lysophospholipase): score 0.30; CTD; 2 papers
- PRDX3 (peroxiredoxin 3): score 0.30; CTD; 1 papers
